Organism: Arabidopsis thaliana
Source: Gene Ontology annotations
Aspect: molecular function
Evidence codes: IBA biological aspect of ancestor; IDA direct assay; IEA electronic annotation

Genes annotated directly (3):
- ABH1 (ARM repeat superfamily protein): enables, IDA PMID:11525733; IEA; IBA
- LARP1a (LA RNA-binding protein): enables, IEA
- CBP20 (CAP-binding protein 20): enables, IDA PMID:11525733; IEA

Complexes and other annotated entities (1):
- Nuclear cap-binding complex: enables, IDA PMID:11525733

Further genes annotated to more specific terms (7):
- AT1G29550 (Eukaryotic initiation factor 4E protein)
- AT4G20980 (Eukaryotic translation initiation factor 3 subunit 7 (eIF-3))
- AT5G44320 (Eukaryotic translation initiation factor 3 subunit 7 (eIF-3))
- EIF4E (eukaryotic translation initiation factor 4E)
- eIF4E3 (translation initiation factor)
- LSP1 (Eukaryotic initiation factor 4E protein)
- NCBP (Putative cap-binding protein)

GO term: RNA cap binding
Binding to a 7-methylguanosine (m7G) group or derivative located at the 5' end of an RNA molecule.
Identifier: GO:0000339
Parent terms: is a RNA binding
Child terms with annotated genes: RNA 7-methylguanosine cap binding (6); mRNA cap binding (2)
